Organism: Caenorhabditis elegans
Source: Gene Ontology annotations
Aspect: biological process
Evidence codes: IBA biological aspect of ancestor; IDA direct assay; IEA electronic annotation

Genes annotated directly (3):
- nstp-4 (UDP-N-acetylglucosamine/UDP-N-acetylgalactosaminetransporter nstp-4): involved in, IEA
- sqv-7 (UDP-sugar transporter sqv-7): involved in, IDA PMID:11259660
- srf-3 (UDP-galactose/UDP-N-acetylglucosamine transporter srf-3): involved in, IDA PMID:15123614; IBA

Genes annotated directly: involved in, IBA (6):
hut-1, nstp-3, nstp-5, nstp-6, nstp-7, nstp-8

GO term: UDP-galactose transmembrane transport
The process in which UDP-galactose is transported across a membrane.
Identifier: GO:0072334
Synonyms: UDP-galactose membrane transport
Parent terms: is a pyrimidine nucleotide-sugar transmembrane transport
